Transcription factor: Hoxb5 (homeobox B5) (part 1 of 2)
Species: Mus musculus
Database: TFLink, small- and large-scale evidence

Targets (6012):
1500011B03Rik, 1600014C23Rik, 1700020L13Rik, 1810010H24Rik, 1810049J17Rik, 1810062G17Rik, 2010109A12Rik, 2210016L21Rik, 2310022A10Rik, 2310057M21Rik, 2410002F23Rik, 2610008E11Rik, 2810021J22Rik, 2810408A11Rik, 3110070M22Rik, 3110082J24Rik, 4930408O17Rik, 4930519P11Rik, 4933408J17Rik, 4933424G06Rik, 4933428G20Rik, 5730522E02Rik, 6330409D20Rik, 6430550D23Rik, 6820408C15Rik,
8030474K03Rik, 9030612E09Rik, 9130213A22Rik, 9430015G10Rik, 9530068E07Rik, A230052G05Rik, A330017A19Rik, A730071L15Rik, A930004D18Rik, AA474408, Aak1, Aars2, Aatf, Abat, Abca1, Abca17, Abca2, Abca3, Abca5, Abcb4, Abcc1, Abcc10, Abcc4, Abcc5, Abcd4,
Abcf1, Abcg2, Abcg3, Abcg4, Abhd10, Abhd11, Abhd12, Abhd15, Abhd16a, Abhd17a, Abhd18, Abhd2, Abi3, Abl1, Ablim1, Abr, Abtb3, Acaa2, Acaca, Acacb, Acad10, Acad11, Acad12, Acadl, Acads,
Acbd4, Acbd5, Acer2, Ache, Acin1, Acly, Acot11, Acot12, Acot13, Acot4, Acsf2, Acsl1, Acsl6, Actb, Actg1, Actl6b, Actn2, Actn3, Actr1b, Actr3b, Actr5, Actrt3, Acvr1, Acvr1b, Acvr2a,
Acvr2b, Acy1, Adad1, Adam11, Adam12, Adam17, Adam19, Adam22, Adamts10, Adamts13, Adamts18, Adamts19, Adamts20, Adamts7, Adamts8, Adamtsl4, Adamtsl5, Adap1, Adar, Adarb1, Adck2, Adcy3, Adcy5, Adcyap1r1, Add1,
Add3, Adgra1, Adgrb1, Adgre5, Adgrg6, Adgrv1, Adh5, Adi1, Adipor1, Adora1, Adora2b, Adprh, Adprm, Adprs, Adra1a, Adra1d, Adra2b, Adrb2, Adrm1, Adsl, Adss2, Aebp1, Aen, Afap1, Afap1l1,
Afdn, Aff1, Afg2a, Afg3l1, Afmid, Agap1, Agap3, Agbl3, Agbl5, Agfg1, Agk, Agl, Ago2, Ago3, Agpat2, Agpat3, Agrn, Agrp, Agtpbp1, Ahctf1, Ahdc1, Ahi1, Ahsa2, AI854703, Aicda,
Aida, Aimp1, Aip, Ajap1, Ak3, Ak8, Ak9, Akap1, Akap10, Akap11, Akap12, Akap17b, Akap5, Akap9, Akip1, Akirin1, Akr1b1, Akt1s1, Akt2, Akt3, Alad, Alas1, Alcam, Aldh16a1, Aldh18a1,
Aldh1a2, Aldh1a3, Aldh4a1, Aldh6a1, Aldh7a1, Aldh9a1, Aldoa, Alg1, Alg10, Alg11, Alg12, Alg2, Alg5, Alg6, Alg9, Alk, Alkbh3, Alkbh4, Alkbh5, Alkbh7, Alpk3, Alpl, Als2, Als2cl, Amacr,
Amer3, Amfr, Amh, Ammecr1, Amot, Amotl2, Amph, Amz1, Amz2, Anapc11, Anapc16, Anapc2, Angel2, Angptl2, Ank, Ank1, Ankhd1, Ankle2, Ankmy2, Ankra2, Ankrd13c, Ankrd16, Ankrd17, Ankrd24, Ankrd29,
Ankrd35, Ankrd37, Ankrd39, Ankrd40, Ankrd46, Ankrd50, Ankrd6, Ankrd9, Anks1, Anks1b, Ankzf1, Anln, Ano1, Ano10, Ano2, Ano4, Anp32a, Anp32e, Antkmt, Anxa2, Anxa5, Anxa6, Ap1g1, Ap1m2, Ap1s2,
Ap2a1, Ap2a2, Ap3b1, Ap3b2, Ap3m1, Ap3s1, Ap4b1, Ap4e1, Ap4m1, Ap5m1, Ap5s1, Ap5z1, Apba2, Apbb1, Apc, Apc2, Apcdd1, Apeh, Apex1, Aph1a, Aph1b, Api5, Apip, Apmap, Apoc2,
Apoo, App, Appl2, Aqp3, Arap1, Arap2, Arc, Arf1, Arf2, Arf5, Arf6, Arfgap1, Arfgap2, Arfgap3, Arfgef3, Arfip1, Arfrp1, Arglu1, Arhgap1, Arhgap10, Arhgap11a, Arhgap12, Arhgap20, Arhgap21, Arhgap22,
Arhgap24, Arhgap26, Arhgap27, Arhgap28, Arhgap31, Arhgap4, Arhgap40, Arhgap42, Arhgap6, Arhgap8, Arhgdia, Arhgdig, Arhgef1, Arhgef11, Arhgef12, Arhgef16, Arhgef19, Arhgef25, Arhgef26, Arhgef37, Arhgef4, Arhgef40, Arhgef5, Arhgef7, Arid1a,
Arid1b, Arid2, Arid3a, Arid3b, Arid3c, Arid4b, Arid5a, Arid5b, Arih1, Arl1, Arl2bp, Arl4a, Arl4c, Arl5a, Arl6, Arl6ip4, Arl8a, Arl8b, Armc10, Armc7, Armc8, Armc9, Armh1, Arnt, Arpc1b,
Arpc2, Arpc3, Arpc4, Arpp19, Arpp21, Arrb1, Arrb2, Arrdc1, Arrdc3, Arrdc4, Arsa, Artn, Arv1, Asah1, Asap1, Asap2, Asap3, Asb1, Asb13, Asb7, Ascc1, Ascc2, Ascl4, Ash1l, Ash2l,
Asic1, Asl, Asmt, Asns, Asphd2, Aspscr1, Asrgl1, Ass1, Asxl1, Atad2, Atad2b, Atad3a, Atf1, Atf2, Atf3, Atf5, Atf7, Atg10, Atg101, Atg12, Atg13, Atg16l1, Atg4c, Atg9a, Atg9b,
Atic, Atl1, Atl3, Atm, Atn1, Atosb, Atp11c, Atp13a2, Atp1a2, Atp1a3, Atp1b1, Atp2a2, Atp2a3, Atp2b1, Atp2b2, Atp4a, Atp5f1b, Atp5f1c, Atp5f1d, Atp5mc2, Atp5mc3, Atp5mf, Atp5pb, Atp5pf, Atp5po,
Atp6v0a1, Atp6v0b, Atp6v0c, Atp6v1a, Atp6v1b2, Atp6v1c1, Atp6v1g2, Atp7b, Atp8a1, Atp8b1, Atp8b2, Atp8b3, Atp9a, Atpaf1, Atpsckmt, Atrn, Atrnl1, Atrx, Atxn1, Atxn2, Atxn2l, Atxn3, Atxn7l2, Auh, Aunip,
Aurka, Auts2, Aven, AW554918, Axdnd1, Axin2, AY074887, Azin1, B3galnt2, B3gnt3, B3gnt5, B3gnt8, B4galnt3, B4galt1, B4galt2, B4galt3, B4galt7, B4gat1, B930094E09Rik, Bacc1, Bace2, Bach1, Bag1, Bag2, Bag5,
Bag6, Baiap2l2, Bap1, Barhl2, Basp1, Batf2, Batf3, Baz1a, Baz1b, Baz2b, Bbip1, Bbof1, Bbs12, Bbx, BC025920, BC034090, BC049762, Bcam, Bcan, Bcap29, Bcar3, Bcat1, Bcat2, Bccip, Bcl11a,
Bcl2, Bcl2l1, Bcl2l11, Bcl2l2, Bcl3, Bcl6, Bcl7a, Bcl7b, Bcl7c, Bcl9, Bcl9l, Bcorl1, Bdp1, Becn1, Begain, Bend4, Bend5, Bend6, Bend7, Best1, Bfar, Bhlhe40, Bicd2, Bicdl1, Bicdl2,
Bid, Bik, Bin3, Birc2, Birc3, Birc5, Blm, Bloc1s1, Bloc1s2, Bloc1s3, Bloc1s5, Bltp1, Bltp3a, Blvra, Blvrb, Bmal2, Bmi1, Bmp2k, Bmp6, Bmp7, Bmp8a, Bmpr1b, Bms1, Bnc1, Bnip3,
Bnip3l, Bod1, Bod1l, Bola1, Bola2, Bola3, Boll, Bora, Bphl, Bpifb3, Bpnt1, Bptf, Brap, Brat1, Brca2, Brcc3, Brd1, Brd10, Brd2, Brd3, Brd4, Brd9, Brdt, Bri3bp, Brinp1,
Brox, Brpf3, Bscl2, Bsdc1, Bsg, Bsn, Bst1, Btbd10, Btbd18, Btbd3, Btbd8, Btbd9, Btg2, Bud31, Bzw1, C1qbp, C1ql2, C1qtnf1, C1qtnf4, C2, C2cd5, C730034F03Rik, C8g, Ca13, Ca7,
Ca9, Cab39, Cabp1, Cabp2, Cabyr, Cacfd1, Cacna1a, Cacna1c, Cacna1g, Cacna2d1, Cacnb1, Cacnb2, Cacnb3, Cacnb4, Cacng2, Cacng3, Cacng6, Cacng7, Cacng8, Cad, Cadm1, Cadm2, Cadm3, Cadm4, Cadps2,
Cage1, Calb2, Calm1, Calm2, Calm3, Calr, Camkv, Camsap2, Camta1, Cant1, Capn1, Capn10, Capn15, Capn7, Capns1, Caprin1, Caprin2, Capza1, Capza3, Capzb, Card10, Card19, Carinh, Carm1, Carmil1,
Carmil3, Cartpt, Casc3, Casd1, Casp2, Casp6, Casp7, Casp8ap2, Casp9, Casz1, Cat, Catspere2, Cav2, Cbarp, Cbfa2t3, Cblc, Cbll1, Cbln1, Cbln3, Cbs, Cbx2, Cbx4, Cbx6, Cbx7, Cbx8,
Cby1, Cc2d1b, Ccbe1, Ccdc102a, Ccdc116, Ccdc12, Ccdc122, Ccdc124, Ccdc136, Ccdc138, Ccdc149, Ccdc157, Ccdc158, Ccdc171, Ccdc177, Ccdc18, Ccdc3, Ccdc30, Ccdc34, Ccdc40, Ccdc43, Ccdc47, Ccdc50, Ccdc59, Ccdc6,
Ccdc61, Ccdc62, Ccdc63, Ccdc69, Ccdc71, Ccdc73, Ccdc82, Ccdc85c, Ccdc88a, Ccdc88b, Ccdc88c, Ccdc9, Ccdc91, Ccdc92b, Ccer2, Ccl25, Ccl26, Ccnb1, Ccnb2, Ccnd1, Ccnd2, Ccnd3, Ccne2, Ccnf, Ccng2,
Ccnh, Ccnk, Ccnl2, Ccnyl1, Ccpg1, Ccser1, Cct4, Cct5, Cct6b, Cct7, Cct8, Cd109, Cd151, Cd164, Cd24a, Cd34, Cd37, Cd55, Cd81, Cd82, Cd8a, Cd99l2, Cdan1, Cdc14a, Cdc16,
Cdc20, Cdc20b, Cdc25a, Cdc25b, Cdc34, Cdc37l1, Cdc40, Cdc42, Cdc42bpa, Cdc42bpg, Cdc42se1, Cdc50b, Cdc6, Cdc73, Cdca2, Cdca4, Cdca5, Cdca7, Cdh1, Cdh11, Cdh2, Cdh23, Cdh24, Cdk11b, Cdk12,
Cdk17, Cdk2ap1, Cdk2ap2, Cdk5rap2, Cdk5rap3, Cdk6, Cdk8, Cdk9, Cdkl2, Cdkl3, Cdkn1a, Cdkn1b, Cdkn2a, Cdkn2aip, Cdkn2c, Cdnf, Cds1, Cdsn, Cdt1, Cdv3, Cdyl2, Cebpg, Cebpzos, Cecr2, Celf2,
Celf5, Celf6, Celsr1, Celsr2, Celsr3, Cemip, Cenatac, Cenpa, Cenph, Cenpn, Cenpp, Cenpu, Cenpv, Cep120, Cep126, Cep128, Cep131, Cep135, Cep170, Cep170b, Cep250, Cep295, Cep350, Cep44, Cep57,
Cep57l1, Cep76, Cep78, Cep83, Cept1, Cercam, Cers2, Cers4, Cers5, Cetn4, Cfap119, Cfap184, Cfap20, Cfap210, Cfap298, Cfap57, Cfap97, Cgas, Cggbp1, Cgn, Cgnl1, Cgref1, Chad, Chadl, Chaf1a,
Chaf1b, Champ1, Chchd1, Chchd2, Chchd4, Chchd7, Chd1l, Chd3, Chd5, Chd7, Chd8, Chdh, Chek1, Cherp, Chga, Chgb, Chic2, Chid1, Chka, Chkb, Chmp1a, Chmp2a, Chmp3, Chmp5, Chmp6,
Chmp7, Chn1, Chp1, Chpf2, Chrdl2, Chrm3, Chrna3, Chrnb2, Chrng, Chst11, Chst12, Chst5, Chtf8, Chtop, Chuk, Ciao2b, Ciapin1, Ciart, Cib2, Cibar1, Cibar2, Cic, Cilk1, Cilp2, Cip2a,
Cipc, Cirbp, Cirsr, Cisd3, Cit, Cited2, Ciz1, Ckap2, Ckap4, Ckap5, Cks2, Clasrp, Clba1, Clcc1, Clcf1, Clcn2, Clcn3, Clcn4, Cldn11, Cldn34c1, Cldnd1, Clgn, Clic5, Clint1, Clip1,
Clk2, Clk3, Clk4, Cln6, Clns1a, Clock, Clp1, Clptm1, Clpx, Clstn1, Clstn2, Cltb, Cltc, Cluh, Clybl, Cmc2, Cmc4, Cmip, Cmpk1, Cmss1, Cmtm8, Cmtr1, Cmtr2, Cnbd2, Cndp2,
Cnih2, Cnih3, Cnksr1, Cnn2, Cnn3, Cnnm3, Cnnm4, Cnot12, Cnot2, Cnot3, Cnot4, Cnot8, Cnot9, Cnp, Cnppd1, Cnpy3, Cnr1, Cntfr, Cntln, Cntn2, Cntn5, Cntnap1, Coa4, Coa5, Coa7,
Coa8, Cog2, Cog3, Cog5, Cog6, Cog8, Col12a1, Col14a1, Col16a1, Col19a1, Col1a1, Col1a2, Col23a1, Col2a1, Col4a1, Col5a1, Col6a2, Col8a2, Col9a2, Col9a3, Colec12, Commd3, Commd7, Comp, Comt,
Comtd1, Cop1, Copb2, Copg2, Cops4, Cops6, Cops7a, Cops7b, Cops8, Copz1, Copz2, Coq2, Coq3, Coq4, Coq6, Coq8a, Coq9, Coro1a, Coro1b, Coro2a, Coro6, Coro7, Cotl1, Cox17, Cox18,
Cox19, Cox4i1, Cox5b, Cox5b-ps, Cox6c, Cox7a2l, Cox7c, Cox8c, Coxfa4, Coxfa4l3, Cpe, Cpeb3, Cpeb4, Cplane1, Cplx1, Cpm, Cpne1, Cpne2, Cpne6, Cpne7, Cpne8, Cpne9, Cpped1, Cpq, Cpsf3,
Cpsf4, Cpsf6, Cpt1a, Cptp, Cpxm1, Cpxm2, Crabp1, Crabp2, Cracd, Cracdl, Cracr2a, Cracr2b, Cramp1, Crat, Crb2, Crb3, Crbn, Creb3, Crebzf, Creld1, Creld2, Crem, Crhr2, Crim1, Crip2,
Cript, Cripto, Crk, Crlf1, Crlf2, Crlf3, Crls1, Crmp1, Crocc, Crot, Crtc1, Crtc2, Cry1, Cry2, Crybg1, Crybg2, Crybg3, Cryl1, Cryz, Cryzl1, Cs, Csf2, Csf3r, Csgalnact1, Csgalnact2,
Csmd1, Csnk1a1, Csnk1d, Csnk1e, Csnk1g1, Csnk1g2, Csnk1g3, Csnk2a1, Csnk2a2, Csnk2b, Cspg5, Cspp1, Csrnp2, Csrp2, Cstad, Cstb, Cstf2, Ctcf, Ctcfl, Ctdnep1, Ctdsp1, Ctdspl, Ctdspl2, Cthrc1, Ctnna1,
Ctnna2, Ctnnb1, Ctnnd1, Ctns, Ctps2, Ctr9, Ctsd, Ctsz, Cttnbp2nl, Ctu2, Cuedc1, Cuedc2, Cul2, Cul3, Cul4a, Cul4b, Cul5, Cul7, Cul9, Cwc22, Cxcl16, Cxxc4, Cxxc5, Cyb561, Cyb561d1,
Cyb5b, Cyb5d2, Cyb5r4, Cyb5rl, Cybrd1, Cycs, Cyfip1, Cyhr1, Cyp1b1, Cyp20a1, Cyp24a1, Cyp2d22, Cyp2t4, Cyp2w1, Cyp39a1, Cyp46a1, Cyren, Cyrib, Cysrt1, Cystm1, Cyth2, Cyyr1, Czib, D130043K22Rik, D16Ertd472e,
D3Ertd751e, D430019H16Rik, D5Ertd579e, D630045J12Rik, D930048N14Rik, Dab2ip, Dact1, Dag1, Daglb, Dalrd3, Dap, Dap3, Dapk1, Daxx, Dazap1, Dazap2, Dbil5, Dbndd2, Dbnl, Dbp, Dbr1, Dbt, Dcaf10, Dcaf13, Dcaf17,
Dcaf6, Dcaf8, Dcbld1, Dcbld2, Dcdc2a, Dclk2, Dclre1b, Dcp1a, Dcp1b, Dctd, Dctn1, Dctn5, Dcun1d1, Dcun1d4, Dcxr, Ddah2, Ddb1, Ddb2, Ddhd2, Ddias, Ddit4, Ddit4l, Ddn, Ddost, Ddrgk1,
Ddx10, Ddx11, Ddx18, Ddx19a, Ddx20, Ddx23, Ddx25, Ddx39a, Ddx39b, Ddx4, Ddx46, Ddx50, Ddx51, Ddx54, Ddx55, Ddx6, Deaf1, Decr1, Decr2, Dedd, Def8, Degs1, Dennd1a, Dennd1b, Dennd2c,
Dennd4b, Dennd5b, Dennd6a, Denr, Depdc1b, Deptor, Derl2, Derpc, Des, Desi1, Det1, Deup1, Dffb, Dgat1, Dgat2, Dgcr2, Dgcr6, Dgcr8, Dgkh, Dgki, Dgkq, Dgkz, Dguok, Dhcr24, Dhcr7,
Dhdds, Dhodh, Dhps, Dhrs1, Dhrs13, Dhrs3, Dhrs4, Dhrs7, Dhx29, Dhx30, Dhx32, Dhx33, Dhx37, Dhx38, Dhx40, Diablo, Diaph1, Diaph2, Diaph3, Dido1, Dio3, Dip2c, Dipk1b, Dis3l, Dis3l2,
Disc1, Dixdc1, Dlg1, Dlg3, Dlk1, Dll1, Dll3, Dll4, Dlx1, Dlx2, Dlx3, Dlx5, Dlx6, Dmac2l, Dmap1, Dmbx1, Dmc1, Dmpk, Dmrt2, Dmrta1, Dmrta2, Dmwd, Dmxl1, Dna2, Dnaaf1,
Dnaaf10, Dnaaf19, Dnaaf6, Dnah17, Dnah2, Dnai1, Dnai7, Dnaja1, Dnaja2, Dnaja3, Dnajb2, Dnajb4, Dnajb5, Dnajb6, Dnajc1, Dnajc11, Dnajc19, Dnajc2, Dnajc25, Dnajc27, Dnajc4, Dnajc6, Dnajc7, Dnajc8, Dnal4,
Dnlz, Dnm1, Dnm1l, Dnmt3a, Dnmt3b, Dnph1, Doc2a, Dock1, Dock11, Dock5, Dock7, Dock8, Dok1, Dok2, Dok4, Dok5, Dok6, Dolk, Dop1a, Dpagt1, Dpep3, Dpf1, Dpm1, Dpp10, Dpp4,
Dpp8, Dpp9, Dpy19l3, Dpy19l4, Dpy30, Dpyd, Dpysl2, Dpysl5, Dr1, Dram1, Dram2, Drap1, Drc10, Drc3, Drd4, Drgx, Drosha, Dscam, Dse, Dsel, Dsn1, Dst, Dstyk, Dtd2, Dtl,
Dtnb, Dtwd1, Dtwd2, Dtx1, Dtx2, Dtx3, Dus4l, Dusp10, Dusp12, Dusp2, Dusp22, Dusp4, Dusp5, Dusp7, Dusp9, Dut, Duxbl1, Dvl1, Dvl2, Dxo, Dync1i1, Dync1i2, Dync1li1, Dync2h1, Dync2i1,
Dynll2, Dynlt1, Dyrk1a, Dyrk2, Dzank1, Dzip3, E130114P18Rik, E130116L18Rik, E2f4, E2f6, E2f7, Eaf1, Eaf2, Ebag9, Ebf1, Ebf4, Ebna1bp2, Ebpl, Ecd, Ece1, Ecel1, Echdc3, Eci1, Eci2, Ecpas,
Ecscr, Eda, Edem2, Edf1, Edil3, Eef1akmt2, Eef1akmt3, Eef1d, Eef1e1, Eef2k, Eeig1, Eeig2, Efcab14, Efcab3, Efemp2, Efhd2, Efl1, Efna1, Efna2, Efna3, Efna4, Efnb2, Efnb3, Efr3a, Efr3b,
Eftud2, Egflam, Egln1, Egln2, Egr1, Egr2, Ehbp1, Ehbp1l1, Ehd1, Ehd2, Ehd3, Ehmt2, Ei24, Eid1, Eid2, Eif1, Eif1b, Eif2a, Eif2ak1, Eif2ak2, Eif2ak4, Eif2b3, Eif2b4, Eif2s3x, Eif3f,
Eif3m, Eif4a2, Eif4e, Eif4e2, Eif4enif1, Eif4g1, Eif4g2, Elac1, Elac2, Elapor1, Elapor2, Elavl4, Elf1, Elf2, Elk3, Elk4, Ell, Elmo2, Elmod2, Elovl1, Elovl2, Elp5, Emc1, Emc10, Emc6,
Emc8, Emc9, Eme2, Emg1, Emid1, Emilin1, Emilin2, Eml2, Eml3, Emx2, En1, Enah, Enc1, Endou, Endov, Eng, Enkd1, Eno1, Enoph1, Enpp1, Enpp4, Entpd5, Entr1, Entrep3, Eogt,
Ep300, Ep400, Epas1, Epb41l1, Epb41l4b, Epb41l5, Epc1, Epc2, Epha1, Epha2, Epha5, Epha7, Ephb6, Ephx4, Epm2a, Epm2aip1, Epn2, Epo, Eps15, Eps8, Erbb3, Erbin, Erc1, Ercc1, Ercc4,
Ercc5, Ercc6l, Ercc6l2, Erfe, Erg28, Ergic1, Ergic3, Eri2, Erich2, Erlin1, Erlin2, Ermard, Ermardl1, Ermardl2, Ermp1, Ern1, Erp29, Erp44, Errfi1, Esam, Esco1, Esd, Esf1, Espn, Esrp2,
Esyt1, Etfa, Etfdh, Etfrf1, Ethe1, Etl4, Etv3, Etv4, Etv6, Eva1c, Evi5, Evi5l, Evl, Exd1, Exoc1, Exoc2, Exoc6b, Exoc7, Exog, Exosc1, Exosc3, Exosc4, Exosc8, Ext1, Extl2,
Eya1, Eya2, Eya3, Eya4, Ezr, F2r, F3, Fa2h, Faah, Faap100, Faap20, Fabp5, Fads6, Faf1, Faf2, Fah, Fahd1, Faim, Fam110a, Fam114a1, Fam114a2, Fam120a, Fam124a, Fam131b, Fam135a,
Fam149b, Fam161a, Fam161b, Fam162a, Fam163b, Fam168a, Fam171a1, Fam171b, Fam174c, Fam178b, Fam193a, Fam193b, Fam199x, Fam216a, Fam219a, Fam221a, Fam221b, Fam222a, Fam222b, Fam227a, Fam227b, Fam234a, Fam234b, Fam241a, Fam241b,
Fam3c, Fam50a, Fam53a, Fam53c, Fam76b, Fam78a, Fam78b, Fam89a, Fam89b, Fam90a1b, Fam91a1, Fam98c, Fanca, Fancc, Fance, Fancg, Fanci, Fank1, Far1, Farp1, Fars2, Fastkd3, Fat4, Fbh1, Fblim1,
Fbln5, Fbn2, Fbrs, Fbrsl1, Fbxl12, Fbxl13, Fbxl14, Fbxl18, Fbxl19, Fbxl2, Fbxl3, Fbxl4, Fbxl8, Fbxl9, Fbxo11, Fbxo2, Fbxo21, Fbxo24, Fbxo25, Fbxo27, Fbxo30, Fbxo31, Fbxo32, Fbxo34, Fbxo36,
Fbxo41, Fbxo43, Fbxo44, Fbxo46, Fbxo47, Fbxo5, Fbxw11, Fbxw17, Fbxw2, Fbxw5, Fbxw9, Fchsd1, Fdft1, Fdxacb1, Fdxr, Fech, Fem1b, Ferry3, Fev, Fez1, Fezf2, Ffar1, Fgd1, Fgd4, Fgf1,
Fgf10, Fgf2, Fgf22, Fgf3, Fgf8, Fgf9, Fgfr1, Fgfr1op2, Fgfrl1, Fgr, Fhad1, Fhdc1, Fhip1b, Fhip2b, Fhl1, Fibcd1, Ficd, Fignl1, Filip1l, Fip1l1, Fitm2, Fiz1, Fkbp15, Fkbp1a, Fkbp4,
Fkbp5, Fkbp8, Fkbp9, Flcn, Fli1, Flii, Flna, Flnc, Flot1, Flot2, Flywch1, Fmc1, Fmn2, Fmnl1, Fmnl3, Fn1, Fnbp1, Fnbp1l, Fnbp4, Fndc1, Fndc3b, Fndc5, Fos, Fosb, Fosl2,
Foxd2, Foxd3, Foxe1, Foxf1, Foxi3, Foxj1, Foxj2, Foxk1, Foxk2, Foxo3, Foxo4, Foxo6, Foxp1, Foxp2, Foxred1, Foxred2, Fpgs, Fra10ac1, Fras1, Frat1, Frmd6, Frmpd1, Frs2, Frs3, Fry,
Fscn1, Fsd1l, Fst, Fstl3, Ftl1, Fto, Fubp1, Fubp3, Furin, Fut4, Fuz, Fv1, Fxr1, Fxr2, Fxyd5, Fzd4, Fzd7, Fzr1, G2e3, Gaa, Gab2, Gab3, Gabarap, Gabbr1, Gabpa,
Gabrb3, Gabrd, Gabrg3, Gabrq, Gadd45b, Gadd45g, Gadl1, Gak, Galk2, Galns, Galnt1, Galnt10, Galnt11, Galnt16, Galnt17, Galnt2, Galnt4, Galp, Galr2, Galt, Gamt, Ganab, Gapdh, Gapvd1, Gar1,
Garem1, Garem2, Garnl3, Gata2, Gata4, Gatad1, Gatad2a, Gatad2b, Gatc, Gatd3a, Gbe1, Gcc2, Gclm, Gcn1, Gdap2, Gde1, Gdf11, Gdf7, Gdf9, Gdi2, Gem, Gemin2, Gemin4, Gemin7, Get4,
Gfod1, Gfod2, Gfpt1, Gfra2, Gfra3, Gfra4, Gga3, Ggact, Ggct, Ggcx, Ggn, Ggnbp1, Ggnbp2, Ggt7, Ghdc, Ghitm, Ghr, Gigyf2, Gin1, Gins1, Gins2, Gins3, Gins4, Gipc1, Git1,
Gjc1, Gjd2, Gk, Gk5, Gkap1, Gla, Glcci1, Glce, Gle1, Gli1, Glipr2, Glis1, Glis3, Glmn, Glp1r, Glrx2, Glrx5, Gls, Gls2, Glt28d2, Glud1, Gm10306, Gm10549, Gm10643, Gm10663,
Gm10715, Gm10717, Gm10718, Gm10719, Gm10720, Gm10722, Gm10762, Gm10778, Gm10840, Gm10941, Gm10961, Gm11149, Gm11168, Gm11175, Gm12830, Gm15217, Gm20390, Gm20441, Gm20503, Gm20517, Gm20518, Gm20521, Gm20661, Gm21738, Gm21981,
Gm21985, Gm21992, Gm27021, Gm27029, Gm28036, Gm28042, Gm28047, Gm28778, Gm2897, Gm29394, Gm29427, Gm29609, Gm3336, Gm3468, Gm3625, Gm37240, Gm37988, Gm42878, Gm43720, Gm4779, Gm49486, Gm5089, Gm5447, Gm5464, Gm5468,
Gm5475, Gm5617, Gm6034, Gm8108, Gm8206, Gm9776, Gm9903, Gm9949, Gm9955, Gmcl1, Gmeb1, Gmfg, Gmnn, Gna12, Gna13, Gna15, Gnai2, Gnao1, Gnaq, Gnas, Gnat1, Gnb2, Gnb3, Gne, Gng10,
Gng12, Gng2, Gng8, Gngt2, Gnl1, Gnl3, Gnpat, Gnpda1, Gnptab, Golga1, Golga2, Golga3, Golga4, Golga5, Golm1, Golm2, Golt1b, Gorasp2, Gosr2, Gp1bb, Gpaa1, Gpalpp1, Gpank1, Gpat3, Gpatch1,
Gpatch11, Gpatch2, Gpatch2l, Gpbp1, Gpbp1l1, Gpc1, Gpc2, Gpcpd1, Gpi1, Gpm6b, Gpn2, Gpn3, Gpr12, Gpr139, Gpr146, Gpr153, Gpr155, Gpr160, Gpr162, Gpr176, Gpr19, Gpr3, Gpr4, Gpr45, Gpr68,
Gpr85, Gprc5a, Gps1, Gps2, Gpsm2, Gpsm3, Gpx4, Gramd2a, Gramd2b, Gramd4, Grb10, Grb2, Grb7, Grcc10, Greb1l, Grhl2, Grhpr, Gria2, Grid2ip, Grik4, Grik5, Grin1, Grin2b, Grin2c, Grin3b,
Grip1, Grk2, Grk6, Grm4, Grm7, Grm8, Grn, Grsf1, Gsdmd, Gse1, Gsk3b, Gskip, Gsn, Gss, Gstcd, Gstm5, Gsto1, Gsto2, Gstt3, Gstz1, Gsx2, Gtf2a1, Gtf2a2, Gtf2e2, Gtf2h2,
Gtf2h5, Gtf2ird1, Gtf3a, Gtf3c1, Gtf3c2, Gtf3c4, Gtf3c5, Gtf3c6, Gtpbp2, Gtpbp4, Gtpbp6, Gucd1, Gucy1a2, Gucy1b1, Guf1, Guk1, Gulp1, Gxylt1, Gxylt2, Gypc, Gzf1, H1f0, H1f10, H2-K1, H2-T23,
H2ac11, H2ac13, H2ac18, H2ac22, H2ac23, H2ac4, H2ac6, H2ac7, H2ac8, H2az1, H2az2, H2bc12, H2bc14, H2bc21, H2bc22, H2bc3, H2bc4, H2bc7, H3c2, H4c1, H60b, Hacd2, Hace1, Hagh, Hapln1,
Harbi1, Has3, Haus1, Haus4, Haus8, Hbegf, Hccs, Hcfc1, Hcfc2, Hcn4, Hcrtr1, Hdac1, Hdac5, Hdac6, Hdac7, Hddc2, Hdgf, Hdgfl2, Hdhd2, Hdhd5, Hdlbp, Heatr5b, Heatr6, Hectd1, Hecw2,
Heg1, Hells, Herc1, Herc2, Herc3, Herpud1, Hes1, Hes6, Hes7, Hexd, Hexim2, Heyl, Hfm1, Hhat, Hhatl, Hhip, Hhipl1, Hibch, Hic1, Hid1, Hif1a, Hif3a, Hinfp, Hint2, Hip1,
Hipk2, Hira, Hist1h2ap, Hivep1, Hivep3, Hjurp, Hk2, Hlcs, Hlf, Hmbox1, Hmces, Hmcn1, Hmcn2, Hmg20a, Hmg20b, Hmga2, Hmgb1, Hmgb2, Hmgb3, Hmgcll1, Hmgcr, Hmgn3, Hmx1, Hmx3, Hnf1b,
Hnrnpa0, Hnrnpa2b1, Hnrnpa3, Hnrnpdl, Hnrnpf, Hnrnph1, Hnrnph3, Hnrnpk, Hnrnpl, Homer1, Homer3, Hook1, Hook2, Hormad1, Hoxa1, Hoxa4, Hoxa5, Hoxa6, Hoxa7, Hoxa9, Hoxb3, Hoxb9, Hoxc9, Hoxd10, Hoxd13,
Hoxd8, Hoxd9, Hp1bp3, Hpca, Hpf1, Hps3, Hps4, Hpse, Hr, Hs1bp3, Hs2st1, Hsd17b2, Hsd17b4, Hsd17b8, Hsd3b7, Hsdl2, Hsf5, Hsp90ab1, Hspa12a, Hspa12b, Hspa13, Hspa14, Hspa4, Hspa8, Hspa9,
Hspb1, Hspb6, Hspb9, Hspbap1, Hspd1, Hspe1, Htatip2, Htatsf1, Htr1b, Htra1, Htra3, Hunk, Huwe1, Hvcn1, Hycc1, Hycc2, Hyi, Hyls1, Iba57, Icam5, Ice1, Ice2, Icmt, Icosl, Id4,
Idh1, Idh3a, Ier3ip1, Iffo1, Ifi30, Ifih1, Ifnar1, Ifngr2, Ift140, Ift20, Ift25, Ift38, Ift46, Ift54, Ift57, Ift81, Ift88, Igf2bp1, Igf2bp3, Igf2r, Igfbp2, Igfbp4, Igfbpl1, Ighmbp2, Igsf1,
Igsf11, Igsf8, Igsf9, Ik, Ikbkb, Ikzf2, Ikzf3, Il10ra, Il10rb, Il11, Il15ra, Il17d, Il17rb, Il17rc, Il1r1, Il1rap, Il3ra, Il4ra, Il6ra, Il6st, Il7, Ilk, Ilkap, Immp2l, Immt,
Impdh1, Impdh2, Inafm1, Inava, Inca1, Ing2, Ing3, Ing5, Inhca, Inka1, Ino80, Ino80d, Inpp4a, Inpp4b, Inpp5e, Inpp5f, Inppl1, Insc, Insig1, Insig2, Insm1, Insr, Insrr, Insyn1, Ints11,
Ints12, Ints13, Ints14, Ints3, Ints6, Ints7, Ints9, Invs, Ip6k2, Ipo13, Ipo4, Ipo5, Ipo7, Ipo8, Ipo9, Iqank1, Iqcb1, Iqce, Iqsec1, Irag1, Irak2, Irak3, Ireb2, Irf2, Irf2bp2,
Irf5, Irf8, Irs2, Irs4, Irx2, Isca1, Isl1, Isl2, Ism2, Ist1, Isy1, Itga11, Itga2b, Itga3, Itga4, Itga8, Itgav, Itgb1, Itgb1bp1, Itgb3bp, Itgb4, Itgb5, Itm2b, Itpk1, Itpr1,
Itpr3, Itprip, Itpripl1, Itsn1, Ivns1abp, Izumo4, Jade2, Jag1, Jag2, Jak2, Jak3, Jakmip1, Jam2, Jarid2, Jazf1, Jmjd4, Jmjd7, Josd2, Jph1, Jph3, Jpt1, Jpt2, Jtb, Jun, Kalrn,
Kank4, Kansl1, Kansl1l, Kansl3, Kat14, Kat2a, Kat5, Kat6a, Kat7, Katna1, Katnal1, Katnip, Kbtbd12, Kbtbd2, Kbtbd4, Kbtbd8, Kcna2, Kcnab2, Kcnb1, Kcnb2, Kcnd3, Kcng3, Kcnh1, Kcnh2, Kcnh4,
Kcnh8, Kcnip2, Kcnip3, Kcnj10, Kcnj11, Kcnj2, Kcnk12, Kcnk15, Kcnk18, Kcnk2, Kcnk3, Kcnk5, Kcnk6, Kcnk7, Kcnma1, Kcnmb4, Kcnn1, Kcnq2, Kcnq3, Kcnq5, Kcns3, Kcnt1, Kcnt2, Kctd10, Kctd15,
Kctd18, Kctd20, Kctd6, Kctd9, Kdg4, Kdm1a, Kdm1b, Kdm2b, Kdm3a, Kdm4d, Kdm5c, Kdm7a, Kdr, Keap1, Khdc4, Khdrbs1, Khdrbs3, Khk, Khnyn, Kiaa0100, Kiaa1522, Kif11, Kif13a, Kif13b, Kif16b,
Kif17, Kif19a, Kif1a, Kif1c, Kif24, Kif2a, Kif2b, Kif3b, Kif5b, Kif7, Kif9, Kifc1, Kifc5b, Kin, Kirrel1, Kirrel3, Klc2, Klc3, Klf10, Klf15, Klf7, Klhdc1, Klhdc10, Klhdc2, Klhdc4,
Klhdc8b, Klhl10, Klhl14, Klhl18, Klhl2, Klhl22, Klhl26, Klhl28, Klhl29, Klhl32, Klhl36, Klk14, Klre1, Kmt2a, Kmt2b, Kmt2d, Kmt5a, Kmt5b, Kmt5c, Kpna1, Kpnb1, Krabd3, Kras, Krcc1, Kri1,
Krtcap3, Ksr1, Ksr2, Ktn1, Kxd1, L1cam, L2hgdh, L3mbtl1, L3mbtl3, Lacc1, Lactb2, Lag3, Lama3, Lamc1, Lamc2, Lamtor1, Lamtor2, Lamtor3, Lancl1, Lancl2, Lap3, Large2, Larp1, Larp1b, Larp6,
Lat2, Lats2, Lbh, Lbhd2, Lbx1, Lca5l, Lck, Lclat1, Lcor, Ldha, Ldlrad3, Lekr1, Lemd1, Lemd2, Leng8, Leprot, Letmd1, Lfng, Lgals3, Lgals8, Lgalsl, Lgi2, Lgr5, Lgr6, Lhb,
Lhfpl3, Lhfpl5, Lhfpl6, Lhpp, Lhx2, Lhx3, Lhx4, Lhx6, Lif, Lig4, Lima1, Limch1, Limd1, Limd2, Limk1, Limk2, Lims1, Lin28a, Lin52, Lin7b, Lin9, Lingo1, Lingo2, Lins1, Lipe,
Litaf, Llgl1, Llph, Lmbr1, Lmbrd1, Lmbrd2, Lmf1, Lmna, Lmnb2, Lmo4, Lmo7, Lmtk2, Lnpep, Lnpk, Lnx2, Lonp2, Lonrf3, Loxhd1, Loxl3, Loxl4, Lpar2, Lpcat1, Lpcat2, Lpcat3, Lpcat4,
Lpin1, Lpin2, Lratd2, Lrba, Lrfn2, Lrfn5, Lrig2, Lrmda, Lrp11, Lrp12, Lrp3, Lrp6, Lrp8, Lrpprc, Lrr1, Lrrc14, Lrrc24, Lrrc27, Lrrc28, Lrrc4, Lrrc40, Lrrc41, Lrrc42, Lrrc46, Lrrc4b,
Lrrc51, Lrrc59, Lrrc7, Lrrc75a, Lrrc8c, Lrrc8d, Lrrc8e, Lrrfip1, Lrrfip2, Lrrk2, Lrsam1, Lrwd1, Lsm10, Lsm14b, Lsm2, Lsm3, Lsm4, Lsm5, Lsm7, Lss, Ltb, Ltbp4, Ltbr, Ltv1, Luc7l,
Ly6e, Ly6h, Ly6m, Lyar, Lypd1, Lypd6, Lypd6b, Lypla1, Lypla2, Lyrm1, Lyrm2, Lyrm4, Lyrm9, Lyset, Lysmd3, Lysmd4, Lzic, Lztfl1, Lzts1, Lzts2, Macf1, Maco1, Mad2l1, Mad2l2, Madd,
Maea, Maf, Maf1, Maff, Mafk, Mag, Mageb3, Maged2, Magi1, Magi3, Maip1, Mak16, Mal2, Malsu1, Maml1, Maml3, Man1a2, Man1b1, Man1c1, Man2b1, Man2b2, Manba, Maneal, Manf, Maoa,
Map1a, Map1b, Map1lc3a, Map1lc3b, Map2, Map2k2, Map2k3, Map3k1, Map3k10, Map3k11, Map3k12, Map3k3, Map3k4, Map3k6, Map3k8, Map4, Map4k2, Map4k4, Map7, Map7d1, Map7d2, Mapda, Mapk1, Mapk11, Mapk12,
Mapk14, Mapk1ip1, Mapk1ip1l, Mapk3, Mapk6, Mapk8, Mapk8ip2, Mapk9, Mapkap1, Mapkapk3, Mapkapk5, Mapre1, Mapre2, Mapt, Marchf2, Marchf5, Marchf6, Marchf7, Marchf8, Marcks, Mark2, Mars2, Marveld1, Maskbp3, Mast2,
Mastl, Mat2b, Matcap1, Matk, Matn4, Matr3, Mbd2, Mbd3, Mbd6, Mblac2, Mbnl3, Mboat1, Mboat2, Mboat7, Mbp, Mbtd1, Mbtps1, Mcc, Mcf2l, Mcfd2, Mcm3ap, Mcm6, Mcm7, Mcoln2, Mcph1,
Mcrip1, Mctp2, Mcur1, Mdfi, Mdga1, Mdga2, Mdh2, Mdm2, Me2, Meaf6, Mecp2, Med1, Med10, Med12, Med12l, Med13, Med13l, Med16, Med17, Med20, Med25, Med29, Med31, Med8, Med9,
Mef2a, Mef2c, Mef2d, Megf10, Megf11, Megf8, Megf9, Meiosin, Meis1, Meis2, Meis3, Melk, Memo1, Men1, Mepce, Mertk, Met, Metap1, Metap1d, Metrn, Mettl1, Mettl13, Mettl17, Mettl18, Mettl21a,
Mettl25, Mettl25b, Mettl27, Mettl28, Mettl3, Mettl6, Mettl8, Mex3a, Mex3b, Mex3d, Mfap3, Mfap4, Mff, Mfge8, Mfn1, Mfsd1, Mfsd12, Mfsd6l, Mgat1, Mgat4b, Mgme1, Mgrn1, Mgst3, Mia2, Mia3,
Mib2, Mical2, Mical3, Micu1, Micu2, Mideas, Midn, Mief1, Mief2, Mien1, Mier1, Mier2, Mier3, Miga1, Miga2, Milr1, Mims1, Mims2, Mindy1, Mis12, Mis18a, Mis18bp1, Misp, Misp3, Mitf,
Mix23, Mixl1, Mkks, Mknk1, Mkrn1, Mks1, Mlec, Mlf1, Mlf2, Mlh1, Mllt10, Mllt11, Mllt3, Mllt6, Mlph, Mlxipl, Mmaa, Mmadhc, Mmd, Mmd2, Mme, Mmgt2, Mmp11, Mmp14, Mmp17
